# SKF-97560

Organism: Homo sapiens
Source: Probes & Drugs

Targets (27):
- ACVR1B (activin A receptor type 1B): inhibitor; biochemical pActivity 6.45
- ACVR2B (activin A receptor type 2B): inhibitor; biochemical pActivity 6.01
- BUB1 (BUB1 mitotic checkpoint serine/threonine kinase): inhibitor; biochemical pActivity 5.69
- CIT (citron rho-interacting serine/threonine kinase): inhibitor; biochemical pActivity 5.83
- CSNK1D (casein kinase 1 delta): inhibitor; biochemical pActivity 6.18
- CSNK1E (casein kinase 1 epsilon): inhibitor; biochemical pActivity 5.8
- EPHA1 (EPH receptor A1): inhibitor; biochemical pActivity 6.24
- FLT3 (fms related receptor tyrosine kinase 3): inhibitor; biochemical pActivity 6.16
- FRK (fyn related Src family tyrosine kinase): inhibitor; biochemical pActivity 6.17
- FYN (FYN proto-oncogene, Src family tyrosine kinase): inhibitor; biochemical pActivity 5.97
- MAPK14 (mitogen-activated protein kinase 14): inhibitor; biochemical pActivity 5.94
- MAPKAPK2 (MAPK activated protein kinase 2): inhibitor; biochemical pActivity 5.84
- NLK (nemo like kinase): inhibitor; biochemical pActivity 7.02
- PI4K2A (phosphatidylinositol 4-kinase type 2 alpha): biochemical pActivity 4.67
- PI4K2B (phosphatidylinositol 4-kinase type 2 beta): biochemical pActivity 4.67
- PI4KA (phosphatidylinositol 4-kinase alpha): biochemical pActivity 4.67
- PI4KB (phosphatidylinositol 4-kinase beta): biochemical pActivity 4.67
- PKN3 (protein kinase N3): inhibitor; biochemical pActivity 6.78
- PTK6 (protein tyrosine kinase 6): inhibitor; biochemical pActivity 6.23
- RET (ret proto-oncogene): inhibitor; biochemical pActivity 7.1
- RIPK2 (receptor interacting serine/threonine kinase 2): inhibitor; biochemical pActivity 7.46
- RIPK3 (receptor interacting serine/threonine kinase 3): inhibitor; biochemical pActivity 6.02
- SIK3 (SIK family kinase 3): inhibitor; biochemical pActivity 5.68
- SLK (STE20 like kinase): inhibitor; biochemical pActivity 5.88
- TESK2 (testis associated actin remodelling kinase 2): inhibitor; biochemical pActivity 6.08
- TGFBR1 (transforming growth factor beta receptor 1): inhibitor; biochemical pActivity 6.53
- TGFBR2 (transforming growth factor beta receptor 2): inhibitor; biochemical pActivity 6.82
